GO0001659 temperature homeostasis
Homo sapiens, miEAA, miRWalk GO mature

microRNAs (37):
hsa-miR-504-5p, hsa-miR-106b-3p, hsa-miR-20a-5p, hsa-miR-21-5p, hsa-miR-96-5p, hsa-miR-9-5p, hsa-let-7b-5p, hsa-miR-421, hsa-miR-125b-5p, hsa-miR-92a-3p, hsa-miR-93-5p, hsa-miR-17-3p, hsa-miR-337-3p, hsa-miR-1-3p, hsa-miR-148b-3p, hsa-miR-335-5p, hsa-miR-425-3p, hsa-miR-186-5p, hsa-miR-124-3p, hsa-miR-26b-5p, hsa-miR-182-5p, hsa-miR-98-5p, hsa-miR-23a-3p, hsa-miR-223-3p, hsa-miR-15a-5p,
hsa-let-7e-5p, hsa-miR-196a-5p, hsa-miR-183-5p, hsa-miR-20b-5p, hsa-miR-92b-3p, hsa-miR-615-3p, hsa-miR-132-3p, hsa-miR-378a-5p, hsa-miR-153-3p, hsa-miR-155-5p, hsa-miR-31-3p, hsa-miR-27a-3p
